Moyamoya phenomenon
Homo sapiens, Human Phenotype Ontology gene annotations

A noninflammatory, progressive occlusion of the intracranial carotid arteries owing to the formation of netlike collateral arteries arising from the circle of Willis.

Identifier: HP:0011834
Parent terms: is a Abnormal cerebral artery morphology

Genes with this phenotype in their diseases (16):
- ACTA2 (actin alpha 2, smooth muscle): aortic aneurysm, familial thoracic 6 (OMIM:611788); Moyamoya disease 5 (OMIM:614042)
- ADAR (adenosine deaminase RNA specific): Aicardi-Goutières syndrome (ORPHA:51, very rare)
- BRCC3 (BRCA1/BRCA2-containing complex subunit 3): Moyamoya angiopathy-short stature-facial dysmorphism-hypergonadotropic hypogonadism syndrome (ORPHA:280679, very frequent)
- GUCY1A1 (guanylate cyclase 1 soluble subunit alpha 1): Moyamoya disease with early-onset achalasia (ORPHA:401945, frequent); Moyamoya disease with early-onset achalasia (OMIM:615750, 3/5)
- IFIH1 (interferon induced with helicase C domain 1): Aicardi-Goutières syndrome (ORPHA:51, very rare)
- LSM11 (LSM11, U7 small nuclear RNA associated): Aicardi-Goutières syndrome (ORPHA:51, very rare)
- NFIA (nuclear factor I A): 1p31p32 microdeletion syndrome (ORPHA:401986, very rare)
- NOS3 (nitric oxide synthase 3): Moyamoya Disease 8 (OMIM:621469, 2/2)
- PCNT (pericentrin): microcephalic osteodysplastic primordial dwarfism type II (OMIM:210720)
- RNASEH2A (ribonuclease H2 subunit A): Aicardi-Goutières syndrome (ORPHA:51, very rare)
- RNASEH2B (ribonuclease H2 subunit B): Aicardi-Goutières syndrome (ORPHA:51, very rare)
- RNASEH2C (ribonuclease H2 subunit C): Aicardi-Goutières syndrome (ORPHA:51, very rare)
- RNF213 (ring finger protein 213): Moyamoya disease 2 (OMIM:607151)
- RNU7-1 (RNA, U7 small nuclear 1): Aicardi-Goutières syndrome (ORPHA:51, very rare)
- SAMHD1 (SAM and HD domain containing deoxynucleoside triphosphate triphosphohydrolase 1): Aicardi-Goutières syndrome (ORPHA:51, very rare)
- TREX1 (three prime repair exonuclease 1): Aicardi-Goutières syndrome (ORPHA:51, very rare)
